Organism: Gallus gallus
Source: Gene Ontology annotations
Aspect: biological process
Evidence codes: IBA biological aspect of ancestor; IEA electronic annotation

Genes annotated directly (2):
- ATP7B: involved in, IBA
- ATP7A (ATPase, Cu++ transporting, alpha polypeptide): involved in, IBA; IEA

GO term: copper ion export
The directed movement of copper ions out of a cell or organelle.
Identifier: GO:0060003
Synonyms: copper export
Parent terms: is a copper ion transmembrane transport
